Cratogeomys fumosus: curated Gene Ontology annotations
Source: UniProt-GOA
Evidence codes: ISS sequence or structural similarity

mitochondrial inner membrane (cellular component, GO:0005743)
- MT-CYB (Cytochrome b): located in, ISS
